Organism: Homo sapiens
Source: miEAA, GO Annotations indirect mature

microRNAs (481):
hsa-miR-4768-3p, hsa-miR-4761-5p, hsa-miR-302b-3p, hsa-miR-6764-5p, hsa-miR-342-3p, hsa-miR-1226-3p, hsa-miR-3143, hsa-miR-6794-5p, hsa-miR-3658, hsa-miR-1277-5p, hsa-miR-92a-3p, hsa-miR-652-3p, hsa-miR-4713-5p, hsa-miR-520d-3p, hsa-miR-181d-5p, hsa-miR-1470, hsa-miR-4794, hsa-miR-8485, hsa-miR-4287, hsa-miR-6867-5p, hsa-miR-4769-3p, hsa-miR-6749-3p, hsa-miR-6780a-3p, hsa-miR-6883-5p, hsa-miR-769-5p,
hsa-miR-3188, hsa-miR-1273h-3p, hsa-miR-526b-3p, hsa-miR-6792-3p, hsa-miR-4264, hsa-miR-382-3p, hsa-miR-31-3p, hsa-miR-6745, hsa-miR-8063, hsa-miR-4329, hsa-miR-186-3p, hsa-miR-124-3p, hsa-miR-1-5p, hsa-miR-182-5p, hsa-miR-5687, hsa-miR-2276-5p, hsa-miR-92b-3p, hsa-miR-346, hsa-miR-4723-3p, hsa-miR-148b-3p, hsa-miR-3126-5p, hsa-miR-202-5p, hsa-miR-199a-3p, hsa-miR-100-5p, hsa-miR-125a-5p,
hsa-miR-519c-3p, hsa-miR-130a-3p, hsa-miR-616-3p, hsa-let-7g-3p, hsa-miR-636, hsa-miR-5698, hsa-miR-329-3p, hsa-miR-193a-5p, hsa-miR-26b-3p, hsa-miR-1262, hsa-miR-5699-3p, hsa-miR-4668-5p, hsa-miR-129-1-3p, hsa-miR-142-5p, hsa-miR-219a-1-3p, hsa-miR-579-3p, hsa-miR-4517, hsa-miR-3166, hsa-miR-150-5p, hsa-miR-513b-5p, hsa-miR-4491, hsa-miR-4638-3p, hsa-miR-3668, hsa-miR-215-3p, hsa-miR-514a-3p,
hsa-miR-496, hsa-miR-6798-5p, hsa-miR-320a-3p, hsa-miR-3183, hsa-miR-302c-3p, hsa-miR-146b-3p, hsa-miR-30c-5p, hsa-miR-6895-3p, hsa-miR-543, hsa-miR-3117-5p, hsa-miR-6873-5p, hsa-miR-548ap-3p, hsa-miR-4728-5p, hsa-let-7c-5p, hsa-miR-19b-3p, hsa-miR-6795-3p, hsa-miR-4773, hsa-miR-3609, hsa-miR-216a-5p, hsa-miR-4326, hsa-miR-6886-3p, hsa-miR-4691-5p, hsa-miR-15a-5p, hsa-miR-27a-3p, hsa-miR-106a-5p,
hsa-miR-149-3p, hsa-miR-3189-5p, hsa-miR-6756-5p, hsa-miR-7152-5p, hsa-miR-5580-3p, hsa-miR-152-3p, hsa-miR-634, hsa-miR-7111-5p, hsa-miR-8059, hsa-miR-519e-5p, hsa-miR-582-5p, hsa-miR-6770-3p, hsa-miR-19a-3p, hsa-miR-125b-2-3p, hsa-miR-3173-5p, hsa-miR-4295, hsa-miR-363-5p, hsa-miR-451b, hsa-miR-4684-5p, hsa-miR-2681-5p, hsa-miR-376a-5p, hsa-miR-362-5p, hsa-miR-520a-3p, hsa-miR-7844-5p, hsa-miR-30e-5p,
hsa-miR-571, hsa-miR-6776-5p, hsa-miR-4719, hsa-miR-454-3p, hsa-miR-6512-5p, hsa-miR-373-3p, hsa-miR-27b-3p, hsa-miR-4282, hsa-miR-4457, hsa-miR-4472, hsa-miR-16-5p, hsa-miR-20b-5p, hsa-miR-302d-3p, hsa-miR-6776-3p, hsa-miR-4251, hsa-miR-4639-5p, hsa-miR-1293, hsa-miR-141-3p, hsa-miR-5589-3p, hsa-miR-4758-3p, hsa-miR-6785-5p, hsa-miR-33a-3p, hsa-miR-675-3p, hsa-miR-6841-5p, hsa-miR-5696,
hsa-miR-6845-3p, hsa-miR-219b-3p, hsa-miR-593-3p, hsa-miR-660-3p, hsa-miR-541-3p, hsa-miR-325, hsa-miR-4525, hsa-miR-5681b, hsa-miR-3149, hsa-miR-144-3p, hsa-miR-6732-5p, hsa-miR-6771-3p, hsa-miR-411-3p, hsa-miR-4483, hsa-miR-6842-5p, hsa-miR-625-5p, hsa-miR-6825-5p, hsa-miR-7-2-3p, hsa-miR-331-3p, hsa-miR-532-3p, hsa-miR-1207-3p, hsa-miR-190a-3p, hsa-miR-362-3p, hsa-miR-324-3p, hsa-miR-4729,
hsa-miR-423-5p, hsa-miR-3613-5p, hsa-miR-16-2-3p, hsa-miR-29b-3p, hsa-miR-181a-5p, hsa-miR-1245a, hsa-miR-615-3p, hsa-miR-8069, hsa-miR-1260a, hsa-miR-17-5p, hsa-miR-154-3p, hsa-miR-511-3p, hsa-miR-148a-3p, hsa-miR-101-3p, hsa-miR-4776-3p, hsa-miR-4671-3p, hsa-miR-3064-3p, hsa-miR-7845-5p, hsa-miR-874-3p, hsa-miR-744-5p, hsa-miR-3921, hsa-miR-142-3p, hsa-miR-520e-3p, hsa-miR-627-3p, hsa-miR-3150b-3p,
hsa-miR-5088-3p, hsa-miR-186-5p, hsa-miR-3690, hsa-miR-4749-3p, hsa-miR-5571-5p, hsa-miR-5590-3p, hsa-miR-4530, hsa-miR-500a-5p, hsa-miR-4786-5p, hsa-miR-212-3p, hsa-miR-6853-3p, hsa-miR-664b-3p, hsa-miR-132-3p, hsa-miR-6871-5p, hsa-miR-205-3p, hsa-miR-3672, hsa-miR-552-5p, hsa-miR-4286, hsa-miR-512-3p, hsa-miR-4716-3p, hsa-miR-6833-5p, hsa-miR-526b-5p, hsa-miR-567, hsa-miR-8060, hsa-miR-517-5p,
hsa-miR-520c-3p, hsa-miR-20a-3p, hsa-miR-302e, hsa-miR-6729-3p, hsa-miR-4768-5p, hsa-miR-514b-3p, hsa-miR-3667-3p, hsa-miR-92a-2-5p, hsa-miR-520f-3p, hsa-miR-6739-5p, hsa-miR-519d-3p, hsa-miR-4733-3p, hsa-miR-607, hsa-miR-4276, hsa-miR-5586-3p, hsa-miR-4784, hsa-miR-196b-5p, hsa-miR-1228-3p, hsa-miR-320d, hsa-miR-6826-3p, hsa-miR-320c, hsa-miR-7110-5p, hsa-miR-765, hsa-miR-6867-3p, hsa-miR-1260b,
hsa-let-7i-3p, hsa-miR-6769b-3p, hsa-let-7e-5p, hsa-miR-1-3p, hsa-miR-4650-5p, hsa-miR-938, hsa-miR-1298-5p, hsa-miR-548t-3p, hsa-miR-379-3p, hsa-miR-7109-5p, hsa-miR-4447, hsa-miR-6768-5p, hsa-miR-500b-5p, hsa-miR-494-3p, hsa-miR-21-5p, hsa-miR-122-5p, hsa-miR-6752-3p, hsa-miR-6769b-5p, hsa-miR-6769a-3p, hsa-miR-642a-5p, hsa-miR-6849-3p, hsa-miR-6873-3p, hsa-miR-20a-5p, hsa-miR-6769a-5p, hsa-miR-299-3p,
hsa-miR-4804-3p, hsa-miR-4760-5p, hsa-miR-6069, hsa-miR-520d-5p, hsa-miR-106b-5p, hsa-miR-6734-3p, hsa-miR-6799-3p, hsa-miR-4429, hsa-miR-3153, hsa-miR-4471, hsa-miR-548e-5p, hsa-miR-3190-3p, hsa-miR-194-5p, hsa-miR-7976, hsa-miR-4715-3p, hsa-miR-6818-3p, hsa-miR-6733-5p, hsa-miR-1301-3p, hsa-miR-483-3p, hsa-miR-578, hsa-miR-5589-5p, hsa-miR-6770-5p, hsa-miR-200a-3p, hsa-miR-665, hsa-miR-301b-3p,
hsa-miR-524-5p, hsa-miR-3163, hsa-miR-510-3p, hsa-miR-93-5p, hsa-miR-301b-5p, hsa-miR-6741-5p, hsa-miR-33a-5p, hsa-miR-455-3p, hsa-miR-5011-5p, hsa-miR-26b-5p, hsa-miR-3927-5p, hsa-miR-487a-3p, hsa-miR-30d-3p, hsa-miR-4696, hsa-miR-4667-3p, hsa-miR-4797-3p, hsa-miR-1915-3p, hsa-miR-34a-5p, hsa-miR-4653-5p, hsa-miR-4493, hsa-miR-4328, hsa-miR-7113-3p, hsa-miR-5010-5p, hsa-miR-4665-5p, hsa-miR-128-3p,
hsa-miR-210-3p, hsa-miR-6875-5p, hsa-miR-1250-3p, hsa-miR-96-5p, hsa-miR-877-3p, hsa-miR-6887-3p, hsa-miR-4473, hsa-miR-6818-5p, hsa-miR-651-5p, hsa-miR-3160-5p, hsa-miR-629-3p, hsa-miR-548c-3p, hsa-miR-1251-5p, hsa-miR-574-5p, hsa-miR-4720-3p, hsa-miR-4723-5p, hsa-miR-1264, hsa-miR-450a-1-3p, hsa-miR-129-5p, hsa-miR-5695, hsa-miR-6736-5p, hsa-miR-601, hsa-miR-372-3p, hsa-miR-6747-5p, hsa-miR-216b-5p,
hsa-miR-137-3p, hsa-miR-519a-3p, hsa-miR-301a-5p, hsa-miR-432-5p, hsa-miR-520b-3p, hsa-miR-580-3p, hsa-miR-147a, hsa-miR-3666, hsa-miR-129-2-3p, hsa-miR-218-5p, hsa-miR-302a-3p, hsa-miR-1305, hsa-miR-195-3p, hsa-miR-2116-3p, hsa-miR-6765-3p, hsa-miR-98-5p, hsa-miR-7850-5p, hsa-miR-153-5p, hsa-miR-9-5p, hsa-miR-4698, hsa-miR-29c-3p, hsa-miR-497-5p, hsa-miR-6870-5p, hsa-miR-320e, hsa-miR-181b-5p,
hsa-miR-4433a-3p, hsa-miR-103a-3p, hsa-let-7b-5p, hsa-miR-802, hsa-miR-4641, hsa-miR-6833-3p, hsa-miR-145-3p, hsa-miR-32-5p, hsa-miR-4657, hsa-miR-4685-3p, hsa-miR-3678-3p, hsa-miR-384, hsa-miR-8061, hsa-miR-338-5p, hsa-miR-570-3p, hsa-miR-181c-5p, hsa-miR-942-5p, hsa-miR-301a-3p, hsa-miR-4727-5p, hsa-miR-4701-3p, hsa-miR-7-1-3p, hsa-let-7a-2-3p, hsa-miR-3145-5p, hsa-miR-337-3p, hsa-miR-7154-5p,
hsa-miR-424-5p, hsa-miR-3124-3p, hsa-miR-195-5p, hsa-miR-6748-3p, hsa-miR-6817-5p, hsa-miR-30a-5p, hsa-miR-3613-3p, hsa-miR-224-5p, hsa-miR-1252-3p, hsa-miR-4268, hsa-miR-603, hsa-miR-586, hsa-miR-3941, hsa-miR-375-3p, hsa-miR-515-5p, hsa-miR-297, hsa-miR-4803, hsa-miR-935, hsa-miR-30e-3p, hsa-miR-30a-3p, hsa-miR-1292-5p, hsa-miR-561-3p, hsa-miR-192-5p, hsa-miR-4635, hsa-miR-624-3p,
hsa-miR-1224-3p, hsa-miR-597-3p, hsa-miR-155-5p, hsa-miR-6864-3p, hsa-miR-664a-5p, hsa-miR-548ah-5p, hsa-miR-4311, hsa-miR-15b-5p, hsa-miR-5699-5p, hsa-miR-654-5p, hsa-miR-1206, hsa-miR-125b-5p, hsa-miR-1913, hsa-miR-1275, hsa-miR-4467, hsa-miR-130b-3p, hsa-miR-4771, hsa-miR-335-5p, hsa-miR-873-5p, hsa-miR-6838-5p, hsa-miR-8079, hsa-miR-6761-5p, hsa-miR-6832-3p, hsa-miR-4469, hsa-miR-302c-5p,
hsa-miR-26a-5p, hsa-miR-495-5p, hsa-miR-5193, hsa-miR-4709-3p, hsa-miR-4796-3p, hsa-miR-99a-5p, hsa-miR-6516-3p, hsa-miR-320b, hsa-miR-6752-5p, hsa-miR-6509-5p, hsa-miR-8062, hsa-miR-548aa, hsa-miR-4765, hsa-miR-3914, hsa-miR-7106-5p, hsa-miR-99b-5p, hsa-miR-4421, hsa-miR-519b-3p, hsa-miR-18a-5p, hsa-miR-6505-5p, hsa-miR-3685, hsa-miR-4781-3p, hsa-miR-6892-3p, hsa-miR-6766-5p, hsa-miR-18a-3p,
hsa-miR-3974, hsa-miR-595, hsa-miR-146a-3p, hsa-miR-6507-3p, hsa-miR-5680, hsa-miR-628-3p

microRNA set: cellular response to nutrient levels (GO:0031669)
